Organism: Dictyostelium discoideum
Source: Gene Ontology annotations
Aspect: cellular component
Evidence codes: IBA biological aspect of ancestor

Genes annotated directly (2):
- eRF3 (hypothetical protein): part of, IBA
- erf1: part of, IBA

GO term: translation release factor complex
A heterodimeric complex involved in the release of a nascent polypeptide chain from a ribosome.
Identifier: GO:0018444
Synonyms: eukaryotic peptide chain release factor
Parent terms: is a protein-containing complex; part of cytoplasm
